# Sphingolipid metabolism

Organism: Homo sapiens
Source: miEAA, miRPathDB Reactome mature

microRNAs (9):
hsa-miR-7848-3p, hsa-miR-143-3p, hsa-miR-624-5p, hsa-miR-660-5p, hsa-miR-1204, hsa-miR-125b-1-3p, hsa-miR-1268b, hsa-miR-3654, hsa-miR-1268a
